Organism: Homo sapiens
Source: CellMarker 2.0
Tissue: Spleen
Condition: Undefined

Marker genes (2):
- CD3: experiment (PMID 34678650)
- PTPRC (protein tyrosine phosphatase receptor type C): reported as CD45; experiment (PMID 34678650)

Cell type: T cell, Spleen, Undefined
Cell Ontology: CL:0000084
Papers: Drug-eluting immune checkpoint blockade antibody-nanoparticle conjugate enhances locoregional and systemic combination cancer immunotherapy through T lymphocyte targeting. Biomaterials 2021 (PMID 34678650)
